Transcription factor: BHLHE23 (basic helix-loop-helix family member e23)
Species: Homo sapiens
Database: ChEA3 tissue library, skin
Content: genes co-expressed with the factor in samples of this tissue

Co-expressed genes (300):
CKB, BRSK2, SHD, MMD2, SCRT1, EN2, EFNA2, COL2A1, TMEM151B, IGDCC3, NCAN, SOX3, RHBDL3, DPYSL5, BASP1P1, PAX5, MSI1, CRB2, SPSB4, LRRC4B, NXPH1, APC2, SEMA5B, TMEM121B, NEUROG2,
AC060834.2, MARCKSL1, BTBD17, CNPY1, KLHDC8A, RP11-341A11.3, CCDC177, SOX11, KCNC1, CNTFR, POU3F2, IGFBPL1, TUBB2B, KCNQ2, SNAI1P1, CELF3, SMOC1, TTYH1, NES, GBX2, PCDH19, SOX1, SEPTIN3, FIGNL2, RPRML,
DPYSL4, CTXN1, POU3F4, GSX1, RP11-364B14.3, RP11-216N14.5, CTNND2, MGAT3, CACNG7, LRRTM3, TOX3, TUBA1A, CPNE4, CACNG4, APLP1, PRTG, CRMP1, MDK, ILDR2, RFX4, EFCC1, LY6H, CENPV, KCNJ4, SOX2,
STMN3, ANKRD63, FAM171A2, MACROH2A2, CBX2, NKAIN4, WSCD1, PLCH1, RCN2, RGMA, PARP1, CRABP1, LRRC55, HNRNPUP1, NXPH2, SALL2, RP11-96L14.8, TRAPPC13P1, B4GALNT4, NR5A1, PODXL2, PRR36, PEG10, PRDM12, KLHL14,
ISYNA1, FGFBP3, TRIM24, PTPRZ1, POU3F3, GALP, CSPG5, ST8SIA2, GRM3, PPM1E, MEX3A, C19orf81, HIC2, CTC-398G3.6, CRYGD, TAAR3P, RP11-434H6.2, TMSB15A, TTBK1, ST6GALNAC5, NASP, TIMELESS, PDZD4, NUP210, RP1-161N10.1,
ASB12, SMO, ZSCAN1, PHF21B, FXYD6, ZNF423, PATZ1, GNG4, IGF2BP1, ZBTB12, CALY, DTX4, PLPPR3, HRH3, RCOR2, RHOXF1P1, CASKIN1, EEF1GP6, NEFM, TMEM200C, AC007326.9, CAMKV, SLC35F1, PCDH8, BSN,
GAP43, PTPRD, CNIH2, C2orf72, NLGN3, CICP23, GREB1, PCDH15, KCNH8, ARVCF, NRGN, GREB1L, DCC, SHISA8, RND2, ZNF48, NKAIN1, OGDHL, GDF1, PVALB, RNF122, ENHO, UTF1, CACNG5, REXO1L11P,
LMNB1, MAGEL2, GBX1, DCAF12L2, NEUROG3, PREX1, CALB1, FAM90A23, DHFR, RPRM, PNMA2, MANEAL, MCM7, MED15P8, NECAB2, FAM131B, MCM2, HDAC2, EPCIP, RP11-638O6.1, KCNH2, MTND5P34, KLHL23, ADD2, LRIG1,
CDO1, RBPMS2, LGI2, RP11-345F18.1, SSTR5, CELSR3, SALL1, ILF3, CERS1, LLGL1, RP11-616M22.10, HES3, CYFIP2, CDC25A, MYH10, HPCAL4, TSPAN11, SOX21, RAC3, MCM6, HMX1, FOXB1, ELAVL3, MSX2P1, FAM236A,
MTTP, NXF4, USP11, PNCK, RP11-636N17.1, GXYLT1P3, SLC8A3, SMARCB1, TAGLN3, KIRREL2, SOX8, ADGRL2, NEK4P2, NPY, IGHV3-33-2, RP11-1221G12.2, SLAIN1, CTD-2060F24.1, TCF3, TSPAN18, DUX4L45, NEFL, TEAD2, HMGN2P15, RBBP4,
GAL3ST3, NIPSNAP1, KIF5C, JPH3, CRISPLD1, KLHL25, AC144838.3, DOT1L, SULT4A1, PRR35, ZIC1, PNMT, RP11-1180F24.3, MAGEA13P, MED15P3, NONO, EPHA7, HNRNPC, KISS1R, PROM1, CA11, ZIC2, P2RX2, RP11-56P9.5, PDE9A,
LY6L, AMOT, PNMA8A, HMGN2P6, LRRN1, TMEFF1, PPP1R2C, TRIAP1P1, RNF157, CCNJ, GPC2, FAM201B, PTN, RP11-843B15.3, RP11-326I11.1, PGBD5, MAGI1, PTPRN2, IRS4, CENPVL3, CADM4, CENPVL1, RP11-141O19.1, SMARCA4, RP11-341G2.3
